mmu-miR-6373
Mus musculus, DIANA-TarBase v9

Targets supported by HITS-CLIP (4):
Ptpra Rbm15b Scd2 Yeats4
